Gene set: Angle class 2 malocclusion
Species: Homo sapiens
Database: Enrichr library DisGeNET
Set type: genes associated with a disease
Resource: https://www.disgenet.org

Genes (67):
- AMER1 (APC membrane recruitment protein 1)
- ANKRD55 (ankyrin repeat domain 55)
- ASPH (aspartate beta-hydroxylase)
- ATR (ATR checkpoint kinase)
- BAZ1B (bromodomain adjacent to zinc finger domain 1B)
- BCOR (BCL6 corepressor)
- BRAF (B-Raf proto-oncogene, serine/threonine kinase)
- BRF1 (BRF1 general transcription factor IIIB subunit)
- CA2 (carbonic anhydrase 2)
- CD247 (CD247 molecule)
- CHRNE (cholinergic receptor nicotinic epsilon subunit)
- CLIP2 (CAP-Gly domain containing linker protein 2)
- CREBBP (CREB binding lysine acetyltransferase)
- DCHS1 (dachsous cadherin-related 1)
- DVL1 (dishevelled segment polarity protein 1)
- ELN (elastin)
- EP300 (EP300 lysine acetyltransferase)
- ERCC6 (ERCC excision repair 6, chromatin remodeling factor)
- ERCC8 (ERCC excision repair 8, CSA ubiquitin ligase complex subunit)
- FAT4 (FAT atypical cadherin 4)
- FGFR2 (fibroblast growth factor receptor 2)
- FGFR3 (fibroblast growth factor receptor 3)
- FLCN (folliculin)
- FLNA (filamin A)
- FRAS1 (Fraser extracellular matrix complex subunit 1)
- FREM2 (FRAS1 related extracellular matrix 2)
- GFPT1 (glutamine--fructose-6-phosphate transaminase 1)
- GJA1 (gap junction protein alpha 1)
- GLI2 (GLI family zinc finger 2)
- GNAI3 (G protein subunit alpha i3)
- GPC3 (glypican 3)
- GPC4 (glypican 4)
- GRIP1 (glutamate receptor interacting protein 1)
- GTF2I (general transcription factor IIi)
- GTF2IRD1 (GTF2I repeat domain containing 1)
- IL2RA (interleukin 2 receptor subunit alpha)
- IL2RB (interleukin 2 receptor subunit beta)
- KDM6A (lysine demethylase 6A)
- LIMK1 (LIM domain kinase 1)
- LRP5 (LDL receptor related protein 5)
- MAP2K1 (mitogen-activated protein kinase kinase 1)
- MLXIPL (MLX interacting protein like)
- NOTCH2 (notch receptor 2)
- PCYT1A (phosphate cytidylyltransferase 1A, choline)
- PIK3R1 (phosphoinositide-3-kinase regulatory subunit 1)
- PLCB4 (phospholipase C beta 4)
- PORCN (porcupine O-acyltransferase)
- PRKAR1A (protein kinase cAMP-dependent type I regulatory subunit alpha)
- PTPN11 (protein tyrosine phosphatase non-receptor type 11)
- PTPN2 (protein tyrosine phosphatase non-receptor type 2)
- PTPN22 (protein tyrosine phosphatase non-receptor type 22)
- RDH11 (retinol dehydrogenase 11)
- RFC2 (replication factor C subunit 2)
- RPS6KA3 (ribosomal protein S6 kinase A3)
- SACK1H (scaffolding CK1 anchoring protein H)
- SH3PXD2B (SH3 and PX domains 2B)
- SHANK3 (SH3 and multiple ankyrin repeat domains 3)
- SKI (SKI proto-oncogene)
- SLC39A13 (solute carrier family 39 member 13)
- SMAD3 (SMAD family member 3)
- SOS1 (SOS Ras/Rac guanine nucleotide exchange factor 1)
- SOST (sclerostin)
- STAT4 (signal transducer and activator of transcription 4)
- TBL2 (transducin beta like 2)
- THOC6 (THO complex subunit 6)
- TRPS1 (transcriptional repressor GATA binding 1)
- TYK2 (tyrosine kinase 2)
